Organism: Homo sapiens
Source: Enrichr library DisGeNET
Set type: genes associated with a disease
Resource: https://www.disgenet.org

Genes (214):
TRIM13 AGTR1 GCHFR NOX1 DLEU7 TFPI ATM PTEN ABCC8 ABCC11 MIR31 SELE LPA LPAR3 MNAT1 CD40 B3GAT1 CCN1 MIR145 AGER GABPA IL10 TLR2 NOS2 CCNA2
SERPINE1 CDCA5 EGF VEGFA ARHGEF7 VCAN THBS1 CSF3 F2R F5 LPL BCHE HMGB1 AGT MIR17HG CD14 MOK IL6 NFKB1 NOS3 DHX40 ITGB2 HP NOTCH1 IL18
SELP PPP3CA ENTPD1 PRKAR1A EGR1 DECR1 HMOX1 APOE ESR1 TRAM1 PLF ADRA2B P2RY12 VDR NOTCH3 PTX3 STIM1 TIMP1 MIR221 PGR-AS1 GPRC6A PON1 SMAD3 GLB1 PAK1
IL1RN GPBAR1 TMED7 IL1A PKN1 TLR9 NFE2L2 CX3CR1 ALOX5AP S100A8 CD40LG F3 CRYZ MTHFR MRGPRX4 ITGAM GAB1 MMP9 LTBR TIPE2 ANXA1 GPR151 CNR2 SPG7 PLG
BMPR2 ITGA2B MBL3P POU2F3 LEP HABP2 CYBA CCR2 GPX1 MBL2 SLC33A1 IRF1 ID2 ADCY8 TGFBI CHRNE ALOX15 INSR S100A12 CIB1 C3 NR4A1 TP53 MIR21 HSP90AA1
PDE4A PLA2G1B ARR3 FABP2 MMP1 CX3CL1 SPP1 PECAM1 PLA2G6 CYP2C19 TLR4 MRGPRX3 IFNGR2 UPK3B JUNB IFNGR1 SPAG11A CRP PPARG REN TMED7-TICAM2 PCNA SERPING1 MASP2 NR1I3
FZD4 CDK5R1 FOSB EEF1A2 NR4A2 IL1B NQO1 MMP3 ROS1 LBX1 MIR15A TICAM2 ANXA5 OLR1 NR6A1 KLF5 FGB CASP1 THBD UTS2 CCL2 IFNG TNF GPR180 TLR3
VN1R17P TCHP FCN2 SPAG11B LGR6 CETP MRGPRX1 PLA2G2A FOS ASCC1 CXADRP1 OXER1 JUN NPPC GPR166P SERPINF1 CDKN1B JUND DYM TGFB1 PTGER2 CXADR UBE2I ACE CCNB1
MIR200C AKR1B1 MIR424 MMRN1 CASR ITGB3 ADIPOQ ADAM10 MYC IL12A CALCA HLA-C PTPN11 PADI4

Gene set: Restenosis
